primary autosomal recessive microcephaly 21
Homo sapiens, Alliance of Genome Resources disease annotations

A primary autosomal recessive microcephaly that has material basis in homozygous mutation in the NCAPD2 gene on chromosome 12p13.

Identifier: DOID:0051032
Synonyms: MCPH21
Parent terms: is a autosomal recessive primary microcephaly
Evidence codes: IAGP association of genotype and phenotype

Associated genes (1):
- NCAPD2 (non-SMC condensin I complex subunit D2): implicated, IAGP
